GOBP_ESTABLISHMENT_OF_ORGANELLE_LOCALIZATION
Homo sapiens, MSigDB 2026.2.Hs, GO biological process

establishment of organelle localization

Exact source: GO:0051656

Members (309):
PAFAH1B1, TACC1, IKBKG, RAB11A, CDR2L, MRGPRX2, UNC13B, CBL, KIF3B, PDCD6IP, UXT, TACC3, APOLD1, STK11, KIF1A, ZBED3, GNAI1, NDE1, SCN11A, COPS5, CCDC66, BCCIP, ARMCX1, LIN7B, PIK3CG,
SMPD3, SNAP23, ADORA3, KIFBP, AP3D1, SDC4, VPS4B, TRAK2, MLPH, CHMP2A, LIN7C, UBXN2B, BTBD8, SAPCD2, FMN2, BBS2, BBS5, AP3B2, NUMA1, DYNC1H1, PEX14, CLNK, BLOC1S1, ATP13A2, GATA1,
HDAC6, MARK1, CDK5RAP2, GATA2, HIF1A, MYO5A, F8A3, BICD1, FCER1A, PDZD11, BLOC1S3, NEFL, GNAQ, ITGA4, LLGL1, DTNBP1, RAB7A, TAC1, NR4A3, BAIAP3, NLRP5, SPIRE1, STXBP1, FES, KIF28P,
RAB1A, LLGL2, BTK, FGR, TANC2, NPM1, TRIM46, HTT, MISP, SLC2A4, SNX4, PIK3CD, SDCBP, CLASP1, ACTR1B, CADPS2, LTV1, CHGA, RAC2, OOEP, SPG11, KXD1, TRIM58, GRP, STXBP2,
PKHD1, MOS, MYO19, BORCS7, STK25, DLG1, RAB11B, KIF3A, ACTR10, AP1G1, NDC80, SHROOM2, SLC18A2, MAP2K1, KIF1C, UBB, ARMCX2, KIFC2, KAT5, LIMK2, NDEL1, ENKD1, S100A13, LGALS9, BBS7,
DYNLT1, KIF13A, TUBA1A, TLE6, BICD2, NUP88, WASL, SUN2, OPA1, DYNC1I1, GPR15LG, DNM1, SPDL1, RIOK2, VAMP7, HDAC3, RIPOR1, FNBP1L, MILR1, BICDL2, CENPE, GPR143, SDC1, STXBP3, ARL6,
AP3M1, BICDL1, MAP4, SYNE3, KIF5C, RHOT2, KIT, MKKS, RAB3A, PDCD10, SPIRE2, SYNJ1, KIF1B, DNM2, AP3S1, FYCO1, SNCA, LRRK2, PKD1, AP3B1, SKA3, BLOC1S6, ARHGEF2, FEZ1, SNAP25,
AP3M2, TMEM230, RHOT1, XPO1, HSBP1, KPNB1, GJA1, PPFIA2, SNF8, BLOC1S4, ESPL1, F8A2, PLA2G3, CADPS, AP3S2, NUP160, VAMP8, ARMCX3, KIF5B, SYBU, SYNE2, SYT11, KIF25, ARHGAP21, DOCK7,
NOP9, NLRP7, EZR, PDPK1, VPS4A, RPS15, SKA1, HAP1, UNC13C, COPG1, GPSM1, ARMC10, TOR1A, FERRY3, PADI6, UNC13D, SPAST, BORCS6, LSG1, TACC2, INPPL1, RAB44, CD84, IFNG, LMNB2,
KIF5A, CDC42, LAMP1, PINK1, ADGRE2, ACTR1A, NHERF1, ZW10, LYN, DCTN2, MX1, UNC13A, MGARP, KIFAP3, GAB2, EIF6, ARMCX6, RAB6A, MAPRE1, KHDC3L, CD300A, LRPPRC, MX2, PRKN, DCTN1,
GPSM2, RAB17, RAN, RAB27A, INSC, F8A1, MREG, BLOC1S2, SUN1, LIN7A, SDAD1, CCDC186, ANKFN1, BUD23, LMNA, HGS, BORCS5, TESK1, BORCS8, MAPT, CLMN, MAP1S, SYNE1, WASF1, SPHK2,
CENPA, EPCIP, NMD3, ITGB1, CLASP2, CEP83, ACTN4, NSFL1C, CLN3, NUSAP1, SYT4, SNAPIN, TSG101, NEFH, YWHAZ, RBM10, CFL1, STAM, KIF16B, BLOC1S5, IGHE, PCM1, BBS4, TMEM201, DNM3,
TRAK1, NUDC, LMNB1, CDK5, HOOK3, NLRP2, ATP9A, SKA2, MAP2
